# WNK1 (WNK lysine deficient protein kinase 1)

Organism: Homo sapiens
Source: PTMsigDB
Category: kinase substrate sites from in vitro kinase-to-phosphosite screens

Substrates and sites (28):
- ACIN1 (apoptotic chromatin condensation inducer 1): S328
- ANXA5 (annexin A5): T8
- CCT3 (chaperonin containing TCP1 subunit 3): S214
- CTNNA1 (catenin alpha 1): S668
- EEF1D (eukaryotic translation elongation factor 1 delta): S70
- EIF5B (eukaryotic translation initiation factor 5B): S183
- FXR2 (FMR1 autosomal homolog 2): T610
- GIGYF2 (GRB10 interacting GYF protein 2): S189
- HDGFL2 (HDGF like 2): S396
- HMGB1 (high mobility group box 1): S121
- HNRNPU (heterogeneous nuclear ribonucleoprotein U): S780
- HSP90B1 (heat shock protein 90 beta family member 1): S551
- LSM14B (LSM family member 14B): S349
- NUSAP1 (nucleolar and spindle associated protein 1): S347
- PGK1 (phosphoglycerate kinase 1): S387
- RPL10A (ribosomal protein L10a): S3
- RPL13 (ribosomal protein L13): S97
- RPL19 (ribosomal protein L19): S13
- RPL29 (ribosomal protein L29): S142; T151
- RPS8 (ribosomal protein S8): S159
- SERBP1 (SERPINE1 mRNA binding protein 1): S391; S394; S243
- SLC4A2 (solute carrier family 4 member 2): S51
- SRPRB (SRP receptor subunit beta): S257
- TCOF1 (treacle ribosome biogenesis factor 1): S1372
- WNK1 (WNK lysine deficient protein kinase 1): S15; S19; S382
- YBX1 (Y-box binding protein 1): S167
- YBX3 (Y-box binding protein 3): S370
- ZRANB2 (zinc finger RANBP2-type containing 2): S310
